# Interface hepatitis

Organism: Homo sapiens
Source: Human Phenotype Ontology gene annotations

Inflammation of the liver characterized by a mononuclear cell infiltrate whereby portal inflammatory cells extend through the limiting plate between the portal tract and liver parenchyma.

Genes with this phenotype in their diseases (2):
- COG8 (component of oligomeric golgi complex 8): COG8-congenital disorder of glycosylation (OMIM:611182, 1/1)
- TTC7A (tetratricopeptide repeat domain 7A): gastrointestinal defects and immunodeficiency syndrome 1 (OMIM:243150, 1/1)

Identifier: HP:0032220
Parent terms: is a Hepatitis
